# CENP-A containing chromatin assembly

Organism: Candida tropicalis MYA-3404
Source: Gene Ontology annotations
Aspect: biological process
Evidence codes: IEA electronic annotation

The formation of chromatin containing the histone H3 variant CENP-A to form centromeric chromatin. This specialised chromatin occurs at centromeric region in point centromeres, and the central core in modular centromeres.

Genes annotated directly: acts upstream of or within, IEA (4):
CTRG_02136, MCM2, ORC4, SGO1

Identifier: GO:0034080
Synonyms: CENP-A containing nucleosome assembly at centromere; centromere-specific histone exchange; centromeric DNA replication-independent nucleosome assembly; DNA replication-independent nucleosome assembly at centromere
Parent terms: is a chromatin organization; part of kinetochore assembly
